microRNA set: TMEM88
Species: Homo sapiens
Database: miEAA, NPInter mature

microRNAs (6):
hsa-miR-299-3p, hsa-miR-657, hsa-miR-1294, hsa-miR-574-3p, hsa-miR-488-3p, hsa-miR-576-3p
